# Blood Coagulation Disorders

Organism: Homo sapiens
Source: DisGeNET, all sources
Class: Disease or Syndrome

Score 0.3 or more (16):
- F2 (coagulation factor II, thrombin)
- F5 (coagulation factor V)
- F10 (coagulation factor X)
- GGCX (gamma-glutamyl carboxylase)
- KLKB1 (kallikrein B1)
- ACVRL1 (activin A receptor like type 1)
- ENG (endoglin)
- PTPN11 (protein tyrosine phosphatase non-receptor type 11)
- VKORC1 (vitamin K epoxide reductase complex subunit 1)
- SERPINC1 (serpin family C member 1)
- COL1A1 (collagen type I alpha 1 chain)
- COL5A1 (collagen type V alpha 1 chain)
- COL5A2 (collagen type V alpha 2 chain)
- GNAQ (G protein subunit alpha q)
- HMOX1 (heme oxygenase 1)
- SMAD4 (SMAD family member 4)

Score 0.1 to 0.3 (35):
ALDOB, BCS1L, CACNA1S, COX8A, DDOST, F3, F8, F9, F11, FLNA, HLA-DQA1, HLA-DQB1, PROC, RIT1, RYR1, ATXN2, AKR1D1, SSR4, STAT1, TFAM, THBD, VWF, CYP7B1, SH2B3, SLC25A15,
AMACR, COG4, OSTM1, LARS1, NBAS, TRMU, HSD3B7, HAVCR2, SERAC1, RFT1

Score below 0.1, mostly text-mined (216):
PRB2 LMAN1 SERPINE1 P2RY12 SERPINF2 ADAMTS13 C20orf181 AK3 GP6 MCFD2 ALB RASGRP2 CD36 CPB2 CRYGD F2R GP9 IL6 SERPINA1 PLAU PLG COPD ANGPT2 ANXA2 BAAT
F7 IL1B ITGA2B SERPINF1 PLAT PROS1 SELP TFPI TNF GFI1B HPSE NBEAL2 SERPINA3 AAVS1 ACTB APOE F12 GPT HOXD13 IL1A IL10 MTHFR PC PML RARA
STIM1 TBXA2R FERMT3 MIR122 CISD2 A2M ABCA1 ACTG1 ACTG2 ACTN1 AFM ANGPT1 KLK3 AQP4 AR ABCC6 ARR3 ARSA TNFRSF17 BTK SERPING1 CAD CASR CAT CD14
CD34 CDSN COL4A1 COL4A2 CPB1 CRP CTSG CXADR DNM2 MARK2 ENO1 EPHA1 EPHB2 EPO ERG ETV6 F13A1 FGFR3 FGFR2 FLI1 GAS6 GATA1 GP1BA GSN HIF1A
HNF4A HPS1 IFNA2 CXCL8 CXCL10 ITGAL ITGB2 ITGB3 JAK2 KDR LGALS3 LPA MATN1 MB MFAP2 MFGE8 KMT2A MMP8 MMP9 MPI MYH2 MYH9 CLDN11 P2RY1 PAEP
PAWR ENPP2 PECAM1 PIK3CA PLA2G4A PRH1 PRH2 PRKAR1A PRKG1 PTGS1 PTPRJ RAP1A OPN1LW REN CCL5 SDC1 SELPLG SPG7 STXBP2 TFF1 THPO TLR4 VEGFA VTN WFS1
TFPI2 TAM FZD4 AP3B1 ABCB11 NR1I2 F2RL3 FHL5 CARTPT NR1I3 TRIM13 SH2B2 NES GTF2A1L STON1 HPS5 ACOT7 ANKRD26 MMRN1 LPAR3 VPS33B NAAA RABGEF1 CLEC1B TERF2IP
RHOF OTOR LGR6 IGAN1 VIPAS39 GOLPH3 SLC52A2 HPS6 ASRGL1 RNF34 COL18A1 HPS4 ZNF160 MRGPRX3 MRGPRX4 GPR151 PWAR1 APCDD1 PLB1 OXER1 PTCRA GPRC6A MRGPRX1 BTBD8 STON1-GTF2A1L
CPP ACTBL2 PWAR4 ASPG MIR106A MIR197 POTEKP VN1R17P GPR166P POTEM CXADRP1 NCF1 TRAP LINC01672 IFNL4 RN7SL263P

UMLS: C0005779
